Transcription factor: SPL9 (AT2G42200)
Species: Arabidopsis thaliana
Database: AGRIS AtRegNet

Unconfirmed direct targets, activated, PMID 24812402 (1):
AP1
